Organism: Homo sapiens
Source: GenCC gene-disease validity submissions

Genes (1):
- B4GALT7 (beta-1,4-galactosyltransferase 7): supportive (autosomal recessive, Orphanet) PMID:15211654

Disease: Ehlers-Danlos syndrome, spondylodysplastic type
Identifier: MONDO:0007526
